# rno-miR-7b

Organism: Rattus norvegicus
Source: miRDB v6.0
Method: targets predicted by MirTarget, scored from 50 to 100; a score above 80 is most likely real

Predicted targets, score 80 to 90 (69):
- Fam131b (family with sequence similarity 131, member B)
- Ankfy1 (ankyrin repeat and FYVE domain containing 1)
- Prkcb (protein kinase C, beta)
- Stap2 (signal transducing adaptor family member 2)
- Ambra1 (autophagy and beclin 1 regulator 1)
- Saxo6 (stabilizer of axonemal microtubules 6)
- Rfx2 (regulatory factor X2)
- Eif4e (eukaryotic translation initiation factor 4E)
- Vdac1 (voltage-dependent anion channel 1)
- Pld1 (phospholipase D1)
- Ogt (O-linked N-acetylglucosamine (GlcNAc) transferase)
- Cby2 (chibby family member 2)
- Slc25a16 (solute carrier family 25 member 16)
- Ube2d3 (ubiquitin-conjugating enzyme E2D 3)
- Kcnj1 (potassium inwardly-rectifying channel, subfamily J, member 1)
- Ggt7 (gamma-glutamyltransferase 7)
- Arl8b (ARF like GTPase 8B)
- Hs3st5 (heparan sulfate-glucosamine 3-sulfotransferase 5)
- Rp2 (RP2 activator of ARL3 GTPase)
- Tdp1 (tyrosyl-DNA phosphodiesterase 1)
- Cggbp1 (CGG triplet repeat binding protein 1)
- Pgam5 (PGAM family member 5, mitochondrial serine/threonine protein phosphatase)
- Nlrp1a (NLR family, pyrin domain containing 1A)
- Nipal4 (NIPA-like domain containing 4)
- Serf2 (small EDRK-rich factor 2)
- Eya4 (EYA transcriptional coactivator and phosphatase 4)
- Rela (RELA proto-oncogene, NF-kB subunit)
- Ghitm (growth hormone inducible transmembrane protein)
- Hyal4 (hyaluronidase 4)
- Ppdpf (pancreatic progenitor cell differentiation and proliferation factor)
- Zc4h2 (zinc finger C4H2-type containing)
- Rras2 (RAS related 2)
- Slc25a25 (solute carrier family 25 member 25)
- Pik3cd (phosphatidylinositol-4,5-bisphosphate 3-kinase, catalytic subunit delta)
- Clspn (claspin)
- Tmem120b (transmembrane protein 120B)
- Tsc22d3 (TSC22 domain family, member 3)
- Hebp2 (heme binding protein 2)
- Srp54a (signal recognition particle 54A)
- Kif16b (kinesin family member 16B)
- Ezh1 (enhancer of zeste 1 polycomb repressive complex 2 subunit)
- Rab5if (RAB5 interacting factor)
- Mafk (MAF bZIP transcription factor K)
- Cldn6 (claudin 6)
- Ca7 (carbonic anhydrase 7)
- Med19 (mediator complex subunit 19)
- Ankrd12 (ankyrin repeat domain 12)
- Cat (catalase)
- Spopfm2l2 (speckle-type BTB/POZ protein family member 2 like 1)
- Smim12 (small integral membrane protein 12)
- Tmco4 (transmembrane and coiled-coil domains 4)
- Mknk1 (MAPK interacting serine/threonine kinase 1)
- Pgc (progastricsin)
- Ddit4 (DNA-damage-inducible transcript 4)
- Megf9 (multiple EGF-like-domains 9)
- Osbpl11 (oxysterol binding protein-like 11)
- Slc39a1 (solute carrier family 39 member 1)
- Ptgfrn (prostaglandin F2 receptor inhibitor)
- Fignl1 (fidgetin-like 1)
- Slc38a2 (solute carrier family 38, member 2)
- Arf4 (ARF GTPase 4)
- Mlh3 (mutL homolog 3)
- Sox13 (SRY-box transcription factor 13)
- Synj2bp (synaptojanin 2 binding protein)
- Psme3 (proteasome activator subunit 3)
- Mplkip (M-phase specific PLK1 interacting protein)
- Nr1h2 (nuclear receptor subfamily 1, group H, member 2)
- Tardbp (TAR DNA binding protein)
- Mapk4 (mitogen-activated protein kinase 4)

Predicted targets, score 90 to 100 (37):
- Arid4a (AT-rich interaction domain 4A)
- Atg4a (autophagy related 4A, cysteine peptidase)
- Atp2b2 (ATPase plasma membrane Ca2+ transporting 2)
- Bcorl1 (BCL6 co-repressor-like 1)
- Bloc1s4 (biogenesis of lysosomal organelles complex 1 subunit 4)
- Ckap4 (cytoskeleton-associated protein 4)
- Cnppd1 (cyclin Pas1/PHO80 domain containing 1)
- Col26a1 (collagen type XXVI alpha 1 chain)
- Crebrf (CREB3 regulatory factor)
- Cyth3 (cytohesin 3)
- Hcst (hematopoietic cell signal transducer)
- Kif13a (kinesin family member 13A)
- Klf4 (KLF transcription factor 4)
- Ltn1 (listerin E3 ubiquitin protein ligase 1)
- Pdk3 (pyruvate dehydrogenase kinase 3)
- Pfn2 (profilin 2)
- Pole4 (DNA polymerase epsilon 4, accessory subunit)
- Ppil4 (peptidylprolyl isomerase like 4)
- Raf1 (Raf-1 proto-oncogene, serine/threonine kinase)
- Rb1 (RB transcriptional corepressor 1)
- Rnf141 (ring finger protein 141)
- Rsbn1 (round spermatid basic protein 1)
- Shank2 (SH3 and multiple ankyrin repeat domains 2)
- Ska1 (spindle and kinetochore associated complex subunit 1)
- Slc4a1 (solute carrier family 4 member 1 (Diego blood group))
- Snca (synuclein alpha)
- Sp1 (Sp1 transcription factor)
- Srf (serum response factor)
- Strn3 (striatin 3)
- Tmed9 (transmembrane p24 trafficking protein 9)
- Tmem230 (transmembrane protein 230)
- Trim16 (tripartite motif-containing 16)
- Ublcp1 (ubiquitin-like domain containing CTD phosphatase 1)
- Vps26a (VPS26 retromer complex component A)
- Wdr47 (WD repeat domain 47)
- Xcr1 (X-C motif chemokine receptor 1)
- Zfp287 (zinc finger protein 287)

Transcript models since retired from RefSeq, score 80 or more (1):
NM_001195616
